Organism: Mus musculus (genes given as human orthologs)
Source: Harmonizome dataset MPO Gene-Phenotype Associations
Set type: phenotype
Association: gene-phenotype associations from phenotyping studies of knockout mice
Measurement: association by various assays depending on phenotype

Genes (17):
- KIAA0586 (KIAA0586)
- IFT54 (intraflagellar transport 54)
- IFT122 (intraflagellar transport 122)
- IFT88 (intraflagellar transport 88)
- TCTN2 (tectonic family member 2)
- WDR35 (WD repeat domain 35)
- C2CD3 (C2 domain containing 3 centriole elongation regulator)
- KIF3B (kinesin family member 3B)
- MBD4 (methyl-CpG binding domain 4, DNA glycosylase)
- KIF3A (kinesin family member 3A)
- IFT38 (intraflagellar transport 38)
- DLL1 (delta like canonical Notch ligand 1)
- IFT57 (intraflagellar transport 57)
- TCTN1 (tectonic family member 1)
- DYNC2LI1 (dynein cytoplasmic 2 light intermediate chain 1)
- IFT172 (intraflagellar transport 172)
- TMEM67 (transmembrane protein 67)

Gene list: absent embryonic cilia
absence of cilia on the cells of the embryonic node (Mammalian Phenotype Ontology, MP_0004132)
Link: http://www.informatics.jax.org/searches/Phat.cgi?id=MP:0004132
